Organism: Mus musculus
Source: MouseCyc, ConsensusPathDB

Genes (3):
Gnpda2 Amdhd2 Gnpda1

Pathway: N-acetylglucosamine degradation I
